histone methyltransferase activity (GO:0042054)
Drosophila melanogaster, FlyEnrichr library GO Molecular Function 2018

Set type: genes annotated to a Gene Ontology molecular function

Genes (25):
- Art1 (Arginine methyltransferase 1)
- Set2 (SET domain containing 2)
- NSD (Nuclear receptor binding SET domain protein)
- Art3 (Arginine methyltransferase 3)
- Art4 (Arginine methyltransferase 4)
- Mnn1 (Menin 1)
- Ntmt (N-terminal methyltransferase)
- esc (extra sexcombs)
- Art8 (Arginine methyltransferase 8)
- E(z) (Enhancer of zeste)
- G9a (G9a)
- Caf1-55 (Chromatin assembly factor 1, p55 subunit)
- Su(z)12 (Su(z)12)
- escl (escl)
- Su(var)3-9 (Suppressor of variegation 3-9)
- ash1 (absent, small, or homeotic discs 1)
- Art2 (Arginine methyltransferase 2)
- egg (eggless)
- Art7 (Arginine methyltransferase 7)
- Fib (Fibrillarin)
- CG32152 (uncharacterized protein)
- csul (capsuleen)
- CG10909 (uncharacterized protein)
- Art9 (Arginine methyltransferase 9)
- Art6 (Arginine methyltransferase 6)
